Recurrent infections due to aspiration
Homo sapiens, Human Phenotype Ontology gene annotations

Increased susceptibility to infections due to aspiration, as manifested by recurrent episodes of infections due to aspiration.

Identifier: HP:0004891
Parent terms: is a Recurrent respiratory infections

Genes with this phenotype in their diseases (2):
- ELP1 (elongator acetyltransferase complex subunit 1): Riley-Day syndrome (OMIM:223900)
- SPTBN4 (spectrin beta, non-erythrocytic 4): neurodevelopmental disorder with hypotonia, neuropathy, and deafness (OMIM:617519, 5/5)
